GO term: double-strand break repair via single-strand annealing
Species: Schizosaccharomyces pombe
Database: Gene Ontology annotations
Description: Repair of a DSB made between two repeated sequences oriented in the same direction occurs primarily by the single strand annealing pathway. The ends of the break are processed by a 5' to 3' exonuclease, exposing complementary single-strand regions of the direct repeats that can anneal, resulting in a deletion of the unique DNA between the direct repeats.
Identifier: GO:0045002
Parent terms: is a double-strand break repair
Child terms with annotated genes: double-strand break repair via single-strand annealing, removal of nonhomologous ends (1)
Aspect: biological process
Evidence codes: IBA biological aspect of ancestor; IEA electronic annotation; IMP mutant phenotype

Genes annotated directly (5):
- pxd1 (protein Pdx1): involved in, IMP PMID:25203555
- rad16 (DNA repair endonuclease XPF): involved in, IMP PMID:25203555
- rad52 (DNA recombination mediator Rad52 (previously Rad22)): involved in, IEA; IBA
- rti1 (DNA repair and recombination protein): involved in, IEA; IBA
- swi10 (DNA repair endonuclease non-catalytic (ERCC1) subunit Swi10): involved in, IMP PMID:25203555
